AR-534
Homo sapiens, Probes & Drugs

Targets (4):
- CCNE2 (cyclin E2): cellular pActivity 7.03
- GSK3B (glycogen synthase kinase 3 beta): biochemical pActivity 8.7; cellular pActivity 7.1
- CDK2 (cyclin dependent kinase 2): cellular pActivity 7.03
- CCNE1 (cyclin E1): cellular pActivity 7.03
